Disease: Loeys-Dietz syndrome 2
Species: Homo sapiens
Database: Alliance of Genome Resources disease annotations
Description: A Loeys-Dietz syndrome that has material basis in heterozygous mutation in the TGFBR2 gene on chromosome 3p24.
Identifier: DOID:0070234
Synonyms: AAT3; familial thoracic aortic aneurysm 3; LDS2; Loeys-Dietz Syndrome, Type 2; Loeys-Dietz Syndrome, Type 2b; Marfan syndrome/Loeys-Dietz syndrome/familial thoracic aortic aneurysms and dissections
Parent terms: is a Loeys-Dietz syndrome; is a thoracic aortic aneurysm
Evidence codes: IAGP association of genotype and phenotype; IEA electronic annotation

Associated genes (1):
- TGFBR2 (transforming growth factor beta receptor 2): implicated via orthology, IEA based on tgfbr2b (Dre) | implicated, IAGP
